ROGDI (Homo sapiens): relations recorded in curated interaction databases

ROGDI interacts with ATG9A (BioGRID) [PMID 34369648]; ATP1A2 (IntAct/BioGRID) [PMID 26186194, 28514442, 33961781]; ATP2A1 (IntAct/BioGRID) [PMID 26186194, 28514442, 33961781]; ATP6V1B2 (BioGRID) [PMID 35271311]; ATP6V1E1 (BioGRID) [PMID 35271311]; ATP6V1F (BioGRID) [PMID 35271311]; ATP6V1G1 (BioGRID) [PMID 35271311]; ATP6V1H (BioGRID) [PMID 35271311]; AURKB (BioGRID) [PMID 31586073]; CEP126 (IntAct/BioGRID/HPRD) [PMID 16169070]; CEP63 (IntAct/BioGRID) [PMID 32296183]; CHMP4B (BioGRID) [PMID 31586073]; CIT (BioGRID) [PMID 31586073]; COPS6 (IntAct/BioGRID/HPRD) [PMID 16169070]; DISC1 (IntAct/BioGRID) [PMID 17043677, 31413325]; DMXL1 (IntAct/BioGRID) [PMID 26186194, 28514442, 33961781, 35271311]; DMXL2 (IntAct/BioGRID) [PMID 26186194, 28514442, 33961781]; ECT2 (BioGRID) [PMID 31586073]; KIF14 (BioGRID) [PMID 31586073]; KIF20A (BioGRID) [PMID 31586073]; MAPT (IntAct) [PMID 35063084]; MYH7 (IntAct/BioGRID) [PMID 26186194, 28514442, 33961781]; MYH8 (IntAct/BioGRID) [PMID 26186194, 28514442, 33961781]; NUDT3 (BioGRID) [PMID 33961781]; PLEKHA4 (BioGRID) [PMID 31091453].
ROGDI interacts with PRC1 (BioGRID) [PMID 31586073]; TUBA3C (IntAct/BioGRID) [PMID 26186194, 28514442, 33961781]; TUBA3D (IntAct) [PMID 28514442]; WDR7 (IntAct/BioGRID) [PMID 26186194, 28514442, 33961781, 35271311]; XPO1 (BioGRID) [PMID 26673895].